microRNA set: mir-2861
Organism: Homo sapiens
Source: miEAA, miRBase Family precursor

microRNAs (1):
- hsa-mir-2861
